Organism: Schizosaccharomyces pombe
Source: PomBase single-locus phenotype annotations

Genes whose perturbation gives this phenotype (1):
- frp1 (Fe(3+)-chelate reductase Frp1): frp1(-19--138) (partial_nucleotide_deletion, Not assayed or wild type, reporter gene assay) PMID:8321236; frp1(-43--138) (partial_nucleotide_deletion, Not assayed or wild type, reporter gene assay) PMID:8321236

Phenotype: abolished transcription during iron starvation
A cellular process phenotype observed in the vegetative growth phase of the life cycle in which transcription does not occur when the cell is subject to iron ion starvation. All genes, or a specific subset of genes, may be affected.
Identifier: FYPO:0001853
Synonyms: abolished transcription during iron depletion; abolished transcription during iron deprivation; abolished transcription during iron ion starvation; abolished transcription during iron starvation during vegetative growth; transcription abolished during iron starvation
Parent terms: is a abolished transcription during vegetative growth; is a decreased transcription during iron starvation
